Organism: Homo sapiens
Source: GenCC gene-disease validity submissions

Genes (1):
- CPT2 (carnitine palmitoyltransferase 2): limited (unknown, Labcorp Genetics (formerly Invitae)) PMID:7338455 PMID:10873395

Disease: encephalopathy, acute, infection-induced, susceptibility to, 4
Identifier: MONDO:0013633
